Organism: Homo sapiens
Source: Probes & Drugs

Targets (11):
- GALR3 (galanin receptor 3): cellular pActivity 6.03
- OPRK1 (opioid receptor kappa 1): biochemical pActivity 4.84
- SLC6A3 (solute carrier family 6 member 3): biochemical pActivity 4.81
- ADRB1 (adrenoceptor beta 1): biochemical pActivity 4.77
- ADRB2 (adrenoceptor beta 2): agonist; biochemical pActivity 5.36; drug target
- ADRB3 (adrenoceptor beta 3): biochemical pActivity 6.72
- ADRA1A (adrenoceptor alpha 1A): biochemical pActivity 5.4; cellular pActivity 5.7
- HIF1A (hypoxia inducible factor 1 subunit alpha): biochemical pActivity 8.0
- SLC6A4 (solute carrier family 6 member 4): biochemical pActivity 4.79
- SLC6A2 (solute carrier family 6 member 2): biochemical pActivity 4.53
- OPRM1 (opioid receptor mu 1): biochemical pActivity 5.04

Compound: ritodrine
